Organism: Saccharomyces cerevisiae
Source: YeastEnrichr library PPI Hubs BioGRID 2018
Set type: interaction partners of the named gene

Genes (109):
ACT1 AKL1 ATP7 BRE5 BUL2 CAF4 CCR4 CCT2 CCT3 CCT4 CCT5 CCT7 CDC10 CDC12 CDC20 CDC3 CDC55 CMR1 CSE4 CTK1 DBP8 DHH1 DSN1 EAP1 EFT2
ENO1 ENO2 ERB1 GIN4 GIS2 HGH1 HSP82 IMP3 KIN28 KSP1 MAE1 MHP1 MTC5 NSP1 NUP1 NUP2 PAT1 PEX7 PFS2 PGK1 PIB2 PKH2 PKH3 PLP2 PRP46
PUF2 PWP1 RAD28 REB1 REG1 ROT2 RPC82 RPD3 RPL10 RPL23A RPL3 RPL7A RPN1 RPN10 RPN11 RPO21 RPP0 RPS1A RPS3 RVB1 SBP1 SCY1 SEC27 SEC31 SET1
SHS1 SIT4 SNF1 SOF1 SPS1 SPT10 SPT8 SSA1 SSA2 SSB1 SSB2 SSE1 STE4 STU2 SUP35 TAF5 TAP42 TCP1 TDH3 TIF34 TOM1 TSA1 TUB3 UBC UBP3
UTP14 UTP7 VAM6 VID27 WTM1 WTM2 YCK1 YHB1 YPL150W

Gene set: CCT6
